Organism: Sus scrofa
Source: Gene Ontology annotations
Aspect: biological process
Evidence codes: IBA biological aspect of ancestor; IEA electronic annotation

Genes annotated directly (4):
- CDKN1B (cyclin dependent kinase inhibitor 1B): involved in, IEA
- NEK11 (NIMA related kinase 11): involved in, IBA; IEA
- TFAP4 (transcription factor AP-4): involved in, IEA
- UBD (ubiquitin D): involved in, IEA

Further genes annotated to more specific terms (177):
ABRAXAS1, ADAM17, ADAMTS1, AIF1, AMBRA1, ANAPC11, ANAPC15, ANAPC4, ANAPC5, ANAPC7, APC, APPL2, ATM, ATR, AURKB, AVEN, BABAM1, BABAM2, BIRC5, BLM, BRCA1, BRCC3, BRD7, BRSK1, BUB1,
BUB1B, BUB3, CCL2, CCND1, CCND2, CCND3, CCNE1, CCNE2, CCNH, CDC14B, CDC16, CDC23, CDC25A, CDC25C, CDC6, CDC7, CDC73, CDK1, CDK2AP2, CDK4, CDK5RAP2, CDK7, CDKN1A, CDKN1C, CDKN2A,
CDKN2C, CDKN2D, CENPE, CENPF, CHEK1, CHFR, CLSPN, CPAP, CUL3, DACT1, DBF4B, DCUN1D3, DDX3X, DONSON, DTL, DYNC1LI1, E2F7, EIF4G1, ETAA1, FBXO31, FBXO5, FGF10, FOXN3, FZR1, GEN1,
GPNMB, GPR132, GTPBP4, HASPIN, HECW2, HEXIM2, HUS1, IER3, IK, INHBA, INO80, INTS3, KANK2, KIF14, KLHL22, KMT2E, LOC100520426, LOC100625764, LOC100626661, LOC100739557, LOC110255302, LOC110255326, LOC110259300, LSM10, LSM11,
MAD1L1, MAD2L1, MAD2L1BP, MARK3, MBLAC1, MBTPS1, MIIP, MRE11, MRNIP, MTBP, MYO16, NABP1, NABP2, NAE1, NBN, NDC80, NEK6, NOP53, NSMCE2, PABIR1, PDIK1L, PKMYT1, PLK1, PLK3, PLK5,
PPP2CA, PRKDC, PRODH2, PRP4K, PSME1, PSME2, PSME3, PTPN6, RAB11A, RAD21, RAD51C, RB1, RBL1, RBL2, RFWD3, RGCC, RINT1, RPS27L, RPTOR, RRM1, SASS6, SDE2, SKA1, SKA3, SPDL1,
STIL, STK35, STOX1, TAOK1, TAOK2, TAOK3, TEX14, TFDP1, TICRR, TM4SF5, TOPBP1, TRIM39, TRIP13, UBE2C, UIMC1, USP44, VPS4A, VPS4B, WAC, WEE1, XRCC3, ZFYVE19, ZNF207, ZNF830, ZW10,
ZWILCH, ZWINT

GO term: regulation of mitotic cell cycle phase transition
Any process that modulates the frequency, rate or extent of mitotic cell cycle phase transition.
Identifier: GO:1901990
Synonyms: mitotic cell cycle control
Parent terms: is a regulation of mitotic cell cycle; is a regulation of cell cycle phase transition
Regulates: regulates mitotic cell cycle phase transition
Child terms with annotated genes: regulation of exit from mitosis (6); regulation of G2/M transition of mitotic cell cycle (69); regulation of mitotic metaphase/anaphase transition (52); negative regulation of mitotic cell cycle phase transition (98); positive regulation of mitotic cell cycle phase transition (50); regulation of G1/S transition of mitotic cell cycle (65)
